GO term: G protein-coupled receptor signaling pathway
Species: Candida dubliniensis CD36
Database: Gene Ontology annotations
Description: The series of molecular signals initiated by a ligand binding to its receptor, in which the activated receptor promotes the exchange of GDP for GTP on the alpha-subunit of an associated heterotrimeric G-protein complex. The GTP-bound activated alpha-G-protein then dissociates from the beta- and gamma-subunits to further transmit the signal within the cell. The pathway begins with receptor-ligand interaction, and ends with regulation of a downstream cellular process. The pathway can start from the plasma membrane, Golgi or nuclear membrane.
Identifier: GO:0007186
Synonyms: G protein coupled receptor protein signaling pathway; G protein coupled receptor protein signalling pathway; G-protein coupled receptor protein signal transduction; G-protein coupled receptor protein signaling pathway; G-protein coupled receptor signalling pathway; G-protein-coupled receptor protein signalling pathway
Parent terms: is a signal transduction
Child terms with annotated genes: adenylate cyclase-modulating G protein-coupled receptor signaling pathway (5)
Aspect: biological process
Evidence codes: IEA electronic annotation

Genes annotated directly: acts upstream of or within, IEA (5):
- GPA2 (guanine nucleotide-binding protein subunit alpha)
- CAG1 (guanine nucleotide-binding protein subunit alpha)
- STE3 (Ste3p)
- STE2 (alpha-factor pheromone receptor)
- STE18 (Ste18p)

Further genes annotated to more specific terms (4):
BCY1 CYR1 SRV2 TPK2
